Organism: Homo sapiens
Source: Probes & Drugs

Targets (11):
- HDAC1 (histone deacetylase 1): biochemical pActivity 4.9
- HDAC10 (histone deacetylase 10): biochemical pActivity 4.9
- HDAC11 (histone deacetylase 11): biochemical pActivity 4.9
- HDAC2 (histone deacetylase 2): biochemical pActivity 4.9
- HDAC3 (histone deacetylase 3): biochemical pActivity 4.9
- HDAC4 (histone deacetylase 4): biochemical pActivity 4.9
- HDAC5 (histone deacetylase 5): biochemical pActivity 4.9
- HDAC6 (histone deacetylase 6): biochemical pActivity 4.9
- HDAC7 (histone deacetylase 7): biochemical pActivity 4.9
- HDAC8 (histone deacetylase 8): biochemical pActivity 4.9
- HDAC9 (histone deacetylase 9): biochemical pActivity 4.9

Compound: PD186790
